# Signaling by NOTCH1 in Cancer

Organism: Homo sapiens
Source: Harmonizome dataset Reactome Pathways 2014
Set type: pathway

Genes (72):
- NEURL1B (neuralized E3 ubiquitin protein ligase 1B)
- RBPJ (recombination signal binding protein for immunoglobulin kappa J region)
- MAML1 (mastermind like transcriptional coactivator 1)
- HIF1A (hypoxia inducible factor 1 subunit alpha)
- HEYL (hes related family bHLH transcription factor with YRPW motif like)
- UBB (ubiquitin B)
- DTX1 (deltex E3 ubiquitin ligase 1)
- HDAC6 (histone deacetylase 6)
- JAG2 (jagged canonical Notch ligand 2)
- NCOR1 (nuclear receptor corepressor 1)
- TLE4 (TLE family member 4, transcriptional corepressor)
- DLK1 (delta like non-canonical Notch ligand 1)
- KAT2A (lysine acetyltransferase 2A)
- ARRB1 (arrestin beta 1)
- TBL1X (transducin beta like 1 X-linked)
- ARRB2 (arrestin beta 2)
- HEY2 (hes related family bHLH transcription factor with YRPW motif 2)
- TLE3 (TLE family member 3, transcriptional corepressor)
- NUMB (NUMB endocytic adaptor protein)
- FBXW7 (F-box and WD repeat domain containing 7)
- KAT2B (lysine acetyltransferase 2B)
- MYC (MYC proto-oncogene, bHLH transcription factor)
- DTX4 (deltex E3 ubiquitin ligase 4)
- SKP1 (S-phase kinase associated protein 1)
- RBX1 (ring-box 1)
- APH1B (aph-1B gamma-secretase subunit)
- HES1 (hes family bHLH transcription factor 1)
- DLL4 (delta like canonical Notch ligand 4)
- CUL1 (cullin 1)
- DTX2 (deltex E3 ubiquitin ligase 2)
- MIB2 (MIB E3 ubiquitin protein ligase 2)
- HES5 (hes family bHLH transcription factor 5)
- HDAC4 (histone deacetylase 4)
- NCOR2 (nuclear receptor corepressor 2)
- MAML2 (mastermind like transcriptional coactivator 2)
- JAG1 (jagged canonical Notch ligand 1)
- TBL1XR1 (TBL1X/Y related 1)
- CREBBP (CREB binding lysine acetyltransferase)
- DLL1 (delta like canonical Notch ligand 1)
- ADAM10 (ADAM metallopeptidase domain 10)
- UBA52 (ubiquitin A-52 residue ribosomal protein fusion product 1)
- HDAC3 (histone deacetylase 3)
- HDAC7 (histone deacetylase 7)
- TLE2 (TLE family member 2, transcriptional corepressor)
- HEY1 (hes related family bHLH transcription factor with YRPW motif 1)
- APH1A (aph-1A gamma-secretase subunit)
- UBC (ubiquitin C)
- NCSTN (nicastrin)
- HDAC8 (histone deacetylase 8)
- MAML3 (mastermind like transcriptional coactivator 3)
- NEURL1 (neuralized E3 ubiquitin protein ligase 1)
- ADAM17 (ADAM metallopeptidase domain 17)
- PSENEN (presenilin enhancer, gamma-secretase subunit)
- MAMLD1 (mastermind like domain containing 1)
- EP300 (EP300 lysine acetyltransferase)
- HDAC5 (histone deacetylase 5)
- HDAC1 (histone deacetylase 1)
- RPS27A (ribosomal protein S27a)
- DNER (delta/notch like EGF repeat containing)
- CCNC (cyclin C)
- HDAC11 (histone deacetylase 11)
- CNTN1 (contactin 1)
- MIB1 (MIB E3 ubiquitin protein ligase 1)
- NOTCH1 (notch receptor 1)
- PSEN2 (presenilin 2)
- TLE1 (TLE family member 1, transcriptional corepressor)
- HDAC9 (histone deacetylase 9)
- ITCH (itchy E3 ubiquitin protein ligase)
- HDAC10 (histone deacetylase 10)
- SNW1 (SNW domain containing 1)
- CDK8 (cyclin dependent kinase 8)
- HDAC2 (histone deacetylase 2)

Link: http://www.reactome.org/PathwayBrowser/#/R-HSA-2644603
